Organism: Sus scrofa
Source: Gene Ontology annotations
Aspect: biological process
Evidence codes: IEA electronic annotation

Genes annotated directly (1):
- GJA5 (gap junction protein alpha 5): involved in, IEA

Further genes annotated to more specific terms (1):
GJC1

GO term: cell communication by electrical coupling involved in cardiac conduction
The process that mediates signaling interactions between one cell and another cell by transfer of current between their adjacent cytoplasms via intercellular protein channels and contributes to the process of cardiac conduction.
Identifier: GO:0086064
Parent terms: is a cell communication by electrical coupling; is a cell communication involved in cardiac conduction
Child terms with annotated genes: atrial cardiac muscle cell to AV node cell communication by electrical coupling (1); AV node cell to bundle of His cell communication by electrical coupling (2); bundle of His cell to Purkinje myocyte communication by electrical coupling (1)
